ZNF329 (zinc finger protein 329)
Homo sapiens, ChEA3 tissue library, upper GI

Content: genes co-expressed with the factor in samples of this tissue

Co-expressed genes (300):
FITM2, VPS50, HMGB1P35, RPL31P57, RP11-34P1.2, UPF3A, AC090286.2, THRSP, CTA-253N17.1, TRAV39, NRBF2P4, RBM17P3, RPL12P23, GPAM, WDR64, IRS4, CYP51A1P3, ELMO1, RPL12P16, AIPL1, DONSON, HNRNPA3P11, AC063976.7, RGPD4, RPSAP18,
HEATR6, SLC25A35, RPL5P11, ZNF135, CNTNAP1, GS1-124K5.2, CLVS1, DPF1, RNF6, MAP2K4P1, CLEC2D, RP11-401L13.4, APOM, NOP56P1, IGFL4, ACRV1, SLC6A2, RPS20P22, RAB4B, RBM7, MYADML, MYOZ2, RPL9P25, AC254788.1, POT1,
H2BC9, RPL31P61, GNAI1, RPS7P14, ZBTB38, CICP22, RP11-730A19.5, APOC1P1, FRG1GP, ZNF45, ENY2, TM6SF1, ZNF587P1, CHIT1, CSMD1, ZRSR2, PRKRIP1, LYRM9, DPY19L1P1, SYCE1L, LRRC37B, TVP23B, CSTL1, SLC26A7, RFX4,
RP3-486I3.4, DIP2C-AS1, BRI3BPP1, THBS2, LRGUK, DSE, PRH1, RP11-106J23.1, CFAP68, ZNF540, RECK, ZNF415, PUS10, AC062022.1, PLEKHA4, LRRC47, RPL34P1, ZKSCAN7, BCRP3, FTH1P10, GS1-541M1.2, RP11-293G6__B.8, RPS10P16, ZNF566, MPHOSPH9,
CUL7, CST8, GFRA2, PHF11, RPS3AP33, AFG3L2P1, SARDH, ZNF285, FMNL2, GIPR, TPT1P9, RPL23AP12, RP3-382I10.7, RP11-302B13.1, ZNRF2P1, ADGRF5P1, GLT8D2, AC018463.4, C1QTNF4, ZNF510, ZNF576, TEX13C, DKK3, PMS2P9, ZNF471,
PRSS36, IFIT5, PTPN5, ZBTB46, SHPK, IFT122, DUT, RFPL2, OAZ3, RP11-162A12.3, ANKDD1A, DRAXIN, RPL5P15, GCK, EEF1A1P4, RP11-58E21.1, ZSCAN4, KLF2P1, PTGER1, SLC35A5, RFX1, FBLN1, TMEM116, GPX1P2, PP2D1,
RP1-228H13.2, NEDD1, HSP90AB6P, TXLNG, GLB1L, RP11-270C12.3, PCDH10, INTS7, CFAP20, LYRM7, RP11-309P22.1, CH17-260O16.1, PMPCB, RP11-471J7.1, RPSA2, VN1R74P, RP11-572F4.1, MMP2, STAR, ZDHHC20P3, ZNF658B, KDM3B, MATN2, ZC3H12D, RP11-1152B5.1,
RP11-681H10.1, VENTXP4, SANBR, RP11-365D23.2, POGLUT2, ST6GALNAC4P1, NUFIP1P1, HS3ST2, ZC3HAV1L, RASGEF1C, PRAMEF19, RP11-485M7.1, RIMKLBP2, CTD-2265D6.2, RP11-84H6.1, AAMDC, AC073333.1, RPL17P2, FRG1HP, RP11-75L1.2, RP4-669P10.19, VPS35P1, ZNF250, LRRC66, RXRB,
CTD-2339M3.1, SCAND1, PSMB5, RGR, FCRLA, GRAP2, ZSCAN32, AC079807.1, PLA2G2A, UQCC3, FRMPD3, AGPAT4, RP13-228J13.5, B4GALT6, P2RX5-TAX1BP3, TSPAN5, CTC-359D24.3, AC005307.3, RP11-483G21.3, AGMAT, MRPL42, RP11-256G5.1, CTD-2301A4.3, UQCC6, CHRM5,
CDH12P4, DPM3, RUNX1T1, WDR83, ACTG1P17, DPF2, TNNT2, ZNF331, CDKL1, CDKL5, FABP5P3, NT5C3A, SERBP1P3, STAG3L5P, TGFBR3, SHISA3, MEIS2, GARRE1, SEMA3A, FANCA, STMP1, AARSD1, FANCD2OS, RP11-143E21.1, RP11-111A24.2,
TMEM234, CENPIP1, ATG3, FBXL20, RPS27, TGIF1P1, KCNV1, SMN1, LSM8, ZNF490, FABP2, RPS26P4, BP-21201H5.1, SERTAD1, PRELID1P1, C2CD4A, CEP97, HACE1, TMEM68, RP11-159H22.1, NMUR1, RSRC1, HSPE1P13, OR7D2, RP11-927P21.12,
TBL1XR1, RAC1P5, SIRAL1, RPS19, XKR4, SVEP1, TMC2, ABCF2, MYH10, PDZD7, AC092610.12, NIFKP6, AC005488.11, SMC1A, RPS15A, CTCFL, AP000361.2, OTUD6B, PCCB, ZNF214, RP11-398A8.1, PLEKHM1P1, NBPF8, VKORC1, LIN52
